Compound: Kinome_461
Species: Homo sapiens
Database: DSigDB
Evidence: kinase inhibitor profiling, Roche panel

Targets (6):
- CSF1R (colony stimulating factor 1 receptor): Ki 3.98107 nM
- FLT1 (fms related receptor tyrosine kinase 1): Ki 0.251189 nM
- FLT3 (fms related receptor tyrosine kinase 3): Ki 2.51189 nM
- FLT4 (fms related receptor tyrosine kinase 4): Ki 1.99526 nM
- KDR (kinase insert domain receptor): Ki 1.99526 nM
- KIT (KIT proto-oncogene, receptor tyrosine kinase): Ki 1.58489 nM
